FAM81A (Homo sapiens): relations recorded in curated interaction databases

FAM81A interacts with BEND3 (BioGRID) [PMID 33961781]; DSCC1 (BioGRID) [PMID 33961781]; FBXO28 (BioGRID) [PMID 33961781]; HECTD3 (BioGRID) [PMID 33961781]; KIF14 (BioGRID) [PMID 31586073]; MCM2 (BioGRID) [PMID 25963833]; NAP1L2 (IntAct/BioGRID) [PMID 32296183]; OR52B2 (BioGRID) [PMID 33961781]; OR5C1 (BioGRID) [PMID 33961781]; PCCA (BioGRID) [PMID 33961781]; PCCB (BioGRID) [PMID 33961781]; PCM1 (IntAct/BioGRID) [PMID 32296183]; RBMXL1 (BioGRID) [PMID 33961781]; RCOR3 (IntAct/BioGRID) [PMID 32296183]; RET (BioGRID) [PMID 32296183]; STX1B (IntAct/BioGRID) [PMID 32296183]; SUZ12 (BioGRID) [PMID 27634302]; TFIP11 (IntAct/BioGRID) [PMID 32296183]; TXLNA (IntAct/BioGRID) [PMID 32296183]; ZNF655 (IntAct/BioGRID) [PMID 32296183]; ZZEF1 (BioGRID) [PMID 33961781].